Relations of Homo sapiens TMEM38A in MSigDB transcription factor motif sets, through Pathway Commons

TMEM38A has its expression controlled by ESR1; ESRRA; GTF2A1; GTF2A2; MEF2A; VDR; ZEB1.